Organism: Homo sapiens
Source: DisGeNET, all sources
Class: Disease or Syndrome

Score 0.3 or more (6):
- MTOR (mechanistic target of rapamycin kinase)
- AKT3 (AKT serine/threonine kinase 3)
- PIK3CA (phosphatidylinositol-4,5-bisphosphate 3-kinase catalytic subunit alpha)
- HRAS (HRas proto-oncogene, GTPase)
- KRAS (KRas proto-oncogene, GTPase)
- NRAS (NRAS proto-oncogene, GTPase)

Score 0.1 to 0.3 (8):
PTEN TSC1 TSC2 DEPDC5 RHEB IFNG SCN1A SCN1A-AS1

Score below 0.1, mostly text-mined (25):
- AKT1 (AKT serine/threonine kinase 1)
- PIK3CB (phosphatidylinositol-4,5-bisphosphate 3-kinase catalytic subunit beta)
- PIK3CD (phosphatidylinositol-4,5-bisphosphate 3-kinase catalytic subunit delta)
- PIK3CG (phosphatidylinositol-4,5-bisphosphate 3-kinase catalytic subunit gamma)
- CCND1 (cyclin D1)
- CTNNB1 (catenin beta 1)
- TCF4 (transcription factor 4)
- BDNF (brain derived neurotrophic factor)
- CHAT (choline O-acetyltransferase)
- GFAP (glial fibrillary acidic protein)
- L1CAM (L1 cell adhesion molecule)
- MAP2 (microtubule associated protein 2)
- MT-CO2 (mitochondrially encoded cytochrome c oxidase II)
- MYC (MYC proto-oncogene, bHLH transcription factor)
- NGF (nerve growth factor)
- PTGS2 (prostaglandin-endoperoxide synthase 2)
- RPS6 (ribosomal protein S6)
- SLC12A3 (solute carrier family 12 member 3)
- WNT1 (Wnt family member 1)
- NPRL3 (NPR3 like, GATOR1 complex subunit)
- CCN4 (cellular communication network factor 4)
- SMUG1 (single-strand-selective monofunctional uracil-DNA glycosylase 1)
- TESC (tescalcin)
- FECD2 (corneal dystrophy, Fuchs endothelial 2)
- MTCO2P12 (MT-CO2 pseudogene 12)

Disease: Hemimegalencephaly
UMLS: C0431391
